post-embryonic eye morphogenesis
Mus musculus, Gene Ontology annotations

The process, occurring after embryonic development, by which the anatomical structures of the eye are generated and organized. The eye is the organ of sight.

Identifier: GO:0048050
Parent terms: is a eye morphogenesis
Child terms with annotated genes: post-embryonic camera-type eye morphogenesis (6)
Aspect: biological process
Evidence codes: IEA electronic annotation; IMP mutant phenotype

Genes annotated directly (4):
- Efemp1 (epidermal growth factor-containing fibulin-like extracellular matrix protein 1): involved in, IEA
- Mfap2 (microfibrillar-associated protein 2): involved in, IEA
- Bhlhe23 (basic helix-loop-helix family, member e23): acts upstream of or within, IMP PMID:15363390
- Fbn1 (fibrillin 1): involved in, IEA

Further genes annotated to more specific terms (6):
Bak1, Bax, Flt1, Hmgn1, Kdr, Mir23a
